Organism: Bos taurus
Source: Gene Ontology annotations
Aspect: biological process
Evidence codes: IBA biological aspect of ancestor; IDA direct assay; IEA electronic annotation; ISS sequence or structural similarity; TAS traceable author statement

Genes annotated directly (5):
- ANXA1 (annexin A1): involved in, IEA; ISS
- CXCL5 (chemokine (C-X-C motif) ligand 5): involved in, IDA PMID:8399143; IEA
- CXCL8 (C-X-C motif chemokine ligand 8): involved in, TAS PMID:8737490; IEA
- F2RL1 (F2R like trypsin receptor 1): involved in, IEA; ISS
- IL15 (interleukin 15): involved in, ISS; IBA; IEA

Genes annotated directly: involved in, IEA (14):
CCL5, CXCL10, CXCL11, CXCL13, CXCL2, CXCL3, CXCL9, FCGR3A, GRO1, KMT2E, PF4, PPBP, PRKCD, TRAF3IP2

Further genes annotated to more specific terms (8):
- DNASE1 (deoxyribonuclease 1)
- STXBP2 (syntaxin binding protein 2)
- VAMP7 (vesicle associated membrane protein 7)
- TYROBP (transmembrane immune signaling adaptor TYROBP)
- STXBP3 (syntaxin binding protein 3)
- SYK (spleen associated tyrosine kinase)
- DNASE1L3 (deoxyribonuclease 1L3)
- FCER1G (Fc epsilon receptor Ig)

GO term: neutrophil activation
The change in morphology and behavior of a neutrophil resulting from exposure to a cytokine, chemokine, cellular ligand, or soluble factor.
Identifier: GO:0042119
Parent terms: is a granulocyte activation
Child terms with annotated genes: neutrophil activation involved in immune response (8)
